Organism: Caenorhabditis elegans
Source: Gene Ontology annotations
Aspect: biological process
Evidence codes: IMP mutant phenotype

Genes annotated directly (2):
- che-11 (WD_REPEATS_REGION domain-containing protein): involved in, IMP PMID:27930654
- bbs-8 (Tetratricopeptide repeat protein 8): involved in, IMP (has input rab-28) PMID:27930654

GO term: positive regulation of intraciliary anterograde transport
Any process that activates or increases the frequency, rate or extent of intraciliary anterograde transport.
Identifier: GO:1905798
Synonyms: positive regulation of intraflagellar anterograde transport; up regulation of intraciliary anterograde transport; up regulation of intraflagellar anterograde transport; up-regulation of intraciliary anterograde transport; up-regulation of intraflagellar anterograde transport; upregulation of intraciliary anterograde transport
Parent terms: is a positive regulation of organelle organization; is a positive regulation of intracellular transport; is a regulation of intraciliary anterograde transport
Regulates: positively regulates intraciliary anterograde transport
